complete embryonic lethality
Mus musculus (genes given as human orthologs), Harmonizome dataset MPO Gene-Phenotype Associations

death of all organisms of a given genotype in a population within the embryonic period prior to organogenesis (Mus: prior to E14) (Mammalian Phenotype Ontology, MP_0011092)

Link: http://www.informatics.jax.org/searches/Phat.cgi?id=MP:0011092
Set type: phenotype
Association: gene-phenotype associations from phenotyping studies of knockout mice
Measurement: association by various assays depending on phenotype

Genes (294):
ABCB10, ABI1, ACTL6A, ACVR1B, AEBP2, ALDH1A2, APC, APLP2, ARF4, ARID3B, ARID4B, ARNT, ARRDC3, ASAH1, ASF1A, ASIP, ATM, AURKA, AXIN1, BLM, BMP2, BMP4, BRCA1, BRCA2, BRD4,
BUB1, BUB1B, C1GALT1, CACNB2, CAPNS1, CASP8, CCNB1, CDC73, CDH1, CDH5, CDK1, CDK7, CDX2, CENPC, CHD7, CHD8, CHORDC1, CKAP5, CLP1, CNOT3, COL1A1, COL3A1, COL4A1, COX15, CPT1A,
CPT1B, CREBBP, CRIPTO, CRKL, CSNK1A1, CTNNB1, DAB2, DBI, DCAF1, DCTN1, DERL1, DISP1, DNA2, DNAJC24, DNM2, DNMT1, DPH1, DROSHA, DYNC2LI1, E2F3, EFNB2, EGFR, EIF3M, ELF5, EPOR,
ERBB2, ERC1, ESPL1, ETV5, EXTL3, EZH2, FADD, FAF1, FAM20B, FBN1, FBXL5, FBXW7, FECH, FGFR1, FKTN, FLCN, FN1, FOXA2, FOXD3, FOXO1, FTH1, GABPA, GABRG2, GAK, GATA2,
GATA4, GATA6, GCLC, GCM1, GDF3, GET3, GGA2, GLUL, GNL3, GPI, GPX4, GSS, GTF2I, HAND1, HCN4, HDAC1, HDAC3, HEMK2, HGS, HNF4A, HTR2B, HTT, IFT140, IFT54, IMPDH2,
INCENP, ISL1, ITGB1, JAK2, KAT14, KAT2A, KCNA1, KDR, KIF16B, KIT, KITLG, KLF5, KMT2A, KMT2B, KMT5A, LDB1, LRP1B, MAP2K4, MAP2K7, MASTL, MCM3AP, MCM4, MCM9, MDM2, MED1,
MED12, MEN1, MLLT1, MTERF4, MTHFD1, MTHFS, MTOR, MTR, MYBBP1A, NAMPT, NCOA6, NCSTN, NDUFA13, NF2, NFYA, NOC3L, NOTCH1, NPM1, NR2F2, NR6A1, NRP1, NSRP1, NUP155, OPA1, OXSR1,
PAFAH1B1, PAX6, PAXIP1, PCSK5, PCYT2, PDHA1, PHB1, PHB2, PI4KA, PIK3CA, PIK3R4, PITX2, PKNOX1, PLCG1, PLK4, PMM2, PNO1, POFUT2, PORCN, PPARG, PPP2R1A, PRKCI, PRMT5, PRPF3, PRPF31,
PSEN1, PSMD4, PTCH1, PTEN, PTPN11, RAC1, RAD51C, RAD9B, RAP1A, RB1, RECQL4, RGPD1, RIF1, RMI1, RMRP, RNF31, RPL24, RPL27A, RPL38, RPTOR, RTN4, RYR2, S100A8, SBDS, SDHD,
SEC63, SHOC2, SLC19A1, SLC27A4, SLC34A2, SLC3A2, SLC8A1, SMAD2, SMC3, SMN1, SNAI1, SOX10, SOX18, SQLE, SRF, SS18, SSB, STK11, SUZ12, SYF2, TAB2, TAF7, TANC2, TARDBP, TBX3,
TBXT, TEAD1, TEAD4, TERF2, TERF2IP, TET1, TFRC, TGFBR1, THBD, TINF2, TLE3, TLN1, TP53BP2, TPM1, TPT1, TPX2, TRA2B, TRIM28, TRPM7, TRRAP, TTN, TWIST1, TYR, UBA6, UPF2,
USE1, USO1, USP7, USP8, VPS35, VPS52, VPS53, WASHC1, WDR55, WDR77, WNT7B, WT1, WTAP, YBX1, YY1, ZFAT, ZIC3, ZNF335, ZPR1
